Organism: Homo sapiens
Source: Rat Genome Database disease ontology annotations
Evidence codes: IAGP association of genotype and phenotype; IEP expression pattern; IMP mutant phenotype; ISO sequence orthology

Genes annotated directly (18):
- HSPA1B (heat shock protein family A (Hsp70) member 1B): susceptibility, IAGP PMID:23666708
- ATM (ATM serine/threonine kinase): susceptibility, IAGP PMID:29156695
- GHR (growth hormone receptor): ISO PMID:16129095
- SIRT1 (sirtuin 1): IEP PMID:21501079
- XRCC1 (X-ray repair cross complementing 1): susceptibility, IAGP PMID:21599457
- CDKN1B (cyclin dependent kinase inhibitor 1B): IEP PMID:21501079
- CAT (catalase): IEP PMID:23781296 | treatment, IMP PMID:16129095
- RAG1 (recombination activating 1): IAGP from ClinVar PMID:11133745
- NAT2 (N-acetyltransferase 2): IAGP PMID:16251120
- MT2A (metallothionein 2A): IEP PMID:9804143
- WRN (WRN RecQ like helicase): susceptibility, IAGP PMID:23334603
- GSTT1 (glutathione S-transferase theta 1): IAGP PMID:22446016
- OGG1 (8-oxoguanine DNA glycosylase): susceptibility, IAGP PMID:24868140
- GSTM1 (glutathione S-transferase mu 1): IAGP PMID:22446016
- ERCC2 (ERCC excision repair 2, TFIIH core complex helicase subunit): susceptibility, IAGP PMID:24868140
- GSTP1 (glutathione S-transferase pi 1): susceptibility, IAGP PMID:10892871
- GSR (glutathione-disulfide reductase): IEP PMID:12518238
- GPX1 (glutathione peroxidase 1): ISO PMID:16129095

Shown not to apply (2):
- ERCC2 : no association, IAGP PMID:21599457
- WRN : no association, IAGP PMID:20808731

Further genes annotated to more specific terms (1):
FTO

Disease: senile cataract
A cataract that is characterized by thickening and loss of transparency of the lens with age progression, caused by a multifactorial etiology related to aging.
Identifier: DOID:9669
Synonyms: age-related cataract
Parent terms: is a cataract; is a Diseases of the Aged
Child terms with annotated genes: nuclear senile cataract (1)
